Organism: Mus musculus
Source: MSigDB 2026.2.Mm, GO biological process

Members (10):
- Errfi1 (ERBB receptor feedback inhibitor 1)
- Adarb1 (adenosine deaminase, RNA-specific, B1)
- Cdk5rap3 (CDK5 regulatory subunit associated protein 3)
- Pten (phosphatase and tensin homolog)
- Garem1 (GRB2 associated regulator of MAPK1 subtype 1)
- Coro1c (coronin, actin binding protein 1C)
- Dusp10 (dual specificity phosphatase 10)
- Mfsd8 (major facilitator superfamily domain containing 8)
- Adar (adenosine deaminase, RNA-specific)
- Npm1 (nucleophosmin 1)

Set: GOBP_NEGATIVE_REGULATION_OF_PROTEIN_KINASE_ACTIVITY_BY_REGULATION_OF_PROTEIN_PHOSPHORYLATION
negative regulation of protein kinase activity by regulation of protein phosphorylation
Exact source: GO:0044387
